# SUNITINIB

Organism: Homo sapiens
Source: Harmonizome dataset DGIdb Drug Targets 2026
Set type: drug
Association: protein-drug associations by data aggregation and curation
Measurement: association by data aggregation

A pyrrole that has formula C22H27FN4O2. (Chemical Entities of Biological Interest Ontology, CHEBI_38940)

Genes (44):
PDGFC, PTPN12, SLC22A5, MKI67, PDGFA, PTPRB, PDGFD, KDM5C, KIT, RET, PDGFRA, BAP1, VEGFC, PDGFB, HMOX1, IL4R, CYP4F2, PBRM1, VHL, NR1I3, POR, NOS3, VEGFA, FLT4, LATS2,
FLT3, FLT1, PDGFRB, NR1I2, CA9, KDR, LATS1, SLCO1B3, ABCC4, FGFR2, CXCL8, CSF1R, FGFR1, PTEN, GLP1R, HIF1A, YES1, CYP3A4, TP53

Link: https://dgidb.org/results?searchType=drug&searchTerms=SUNITINIB
